Organism: Mus musculus
Source: Mouse Genome Informatics, Mammalian Phenotype annotations of single-gene genotypes
Further genes annotated only to more specific terms: 2174

Genes whose perturbation gives this phenotype (42):
- Adamts18 (ADAM metallopeptidase with thrombospondin type 1 motif 18): Adamts18<tm1Zdl>/Adamts18<tm1Zdl>
- Agfg1 (ArfGAP with FG repeats 1): Agfg1<tm1Jvd>/Agfg1<tm1Jvd> PMID:11711676
- Arhgdia (Rho GDP dissociation inhibitor alpha): Arhgdia<tm1Ytk>/Arhgdia<tm1Ytk> PMID:10498891
- Atm (ataxia telangiectasia mutated): Atm<tm1Awb>/Atm<tm1Awb> PMID:8689683
- Bmp8b (bone morphogenetic protein 8b): Bmp8b<tm1Blh>/Bmp8b<tm1Blh> PMID:10894154
- Bmpr1b (bone morphogenetic protein receptor, type 1B): Bmpr1b<tm1Kml>/Bmpr1b<tm1Kml> PMID:11416163
- Brwd1 (bromodomain and WD repeat domain containing 1): Brwd1<repro5>/Brwd1<repro5> PMID:18353305
- Cacng8 (calcium channel, voltage-dependent, gamma subunit 8): Cacng8<tm1.1Suto>/Cacng8<tm1.1Suto> PMID:22002768
- Camk4 (calcium/calmodulin-dependent protein kinase IV): Camk4<tm1Arm>/Camk4<tm1Arm> PMID:11108293
- Catsperd (cation channel sperm associated auxiliary subunit delta): Catsperd<tm1.1Clph>/Catsperd<tm1.1Clph> PMID:21224844
- Catsperz (cation channel sperm associated auxiliary subunit zeta): Catsperz<tm1(KOMP)Mbp>/Catsperz<tm1(KOMP)Mbp> PMID:28226241
- Cdc25b (cell division cycle 25B): Cdc25b<tm1Pjd>/Cdc25b<tm1Pjd> PMID:11912493
- Chst8 (carbohydrate sulfotransferase 8): Chst8<tm1.1Jub>/Chst8<tm1.1Jub> PMID:18431515
- Cyp19a1 (cytochrome P450, family 19, subfamily a, polypeptide 1): Cyp19a1<tm1Esi>/Cyp19a1<tm1Esi> PMID:9618522
- Dazap1 (DAZ associated protein 1): Dazap1<tm1Pyen>/Dazap1<tm1Pyen> PMID:18669443
- Egr1 (early growth response 1): Egr1<tm1Jmi>/Egr1<tm1Jmi> PMID:8703054
- Fads2 (fatty acid desaturase 2): Fads2<tm1Wst>/Fads2<tm1Wst> PMID:19172737
- Fkbp4 (FK506 binding protein 4): Fkbp4<tm1Dvds>/Fkbp4<tm1Dvds> PMID:15831525; Fkbp4<tm1Shou>/Fkbp4<tm1Shou> PMID:17142810
- Gnao1 (guanine nucleotide binding protein, alpha O): Gnao1<tm4.1Lbi>/Gnao1<tm4.1Lbi> PMID:20622165
- Gnrhr (gonadotropin releasing hormone receptor): Gnrhr<hh>/Gnrhr<hh> PMID:22918878
- Il10 (interleukin 10): Il10<tm1Cgn>/Il10<tm1Cgn> PMID:18026113
- Kiss1r (KISS1 receptor): Kiss1r<Gt1Stei>/Kiss1r<Gt1Stei> PMID:17699664; Kiss1r<tm1.1Lex>/Kiss1r<tm1.1Lex> PMID:22067321
- Lgr4 (leucine-rich repeat-containing G protein-coupled receptor 4): Lgr4<Gt(pU-21)1Kymm>/Lgr4<Gt(pU-21)1Kymm> PMID:17079737
- Lhcgr (luteinizing hormone/choriogonadotropin receptor): Lhcgr<tm1Hht>/Lhcgr<tm1Hht> PMID:11145748
- Lipc (lipase C, hepatic type): Lipc<tm1Unc>/Lipc<tm1Unc> PMID:11906928
- Mut810: Mut810/Mut810<+>
- Ncoa2 (nuclear receptor coactivator 2): Ncoa2<tm1.2Ipc>/Ncoa2<tm1.2Ipc> PMID:12138202
- Pgr (progesterone receptor): Pgr<tm1Lyd>/Pgr<tm1Lyd> PMID:12403837
- pn (pugnose): pn/pn
- Prlr (prolactin receptor): Prlr<tm1Cnp>/Prlr<tm1Cnp> PMID:9009200
- Psap (prosaposin): Psap<tm1Ggb>/Psap<tm1Ggb> PMID:17353235
- Ptgfr (prostaglandin F receptor): Ptgfr<tm1Sna>/Ptgfr<tm1Sna> PMID:9235889
- Ptgs2 (prostaglandin-endoperoxide synthase 2): Ptgs2<tm1Unc>/Ptgs2<tm1Unc> PMID:8521477
- Rad51c (RAD51 paralog C): Rad51c<tm1Sks>/Rad51c<tm1.1Sks> PMID:17312021
- Rnf112 (ring finger protein 112): Rnf112<tm1(KOMP)Vlcg>/Rnf112<tm1(KOMP)Vlcg> PMID:26212327
- Ror2 (receptor tyrosine kinase-like orphan receptor 2): Ror2<Y324C>/Ror2<Y324C> PMID:22216013
- Scd1 (stearoyl-Coenzyme A desaturase 1): Scd1<ab>/Scd1<ab> PMID:17738154
- Siah1a (siah E3 ubiquitin protein ligase 1A): Siah1a<tm1Ddlb>/Siah1a<tm1Ddlb> PMID:11884614
- Tmf1 (TATA element modulatory factor 1): Tmf1<tm1.1Unir>/Tmf1<tm1.1Unir> PMID:20691678
- Trpm6 (transient receptor potential cation channel, subfamily M, member 6): Trpm6<tm1.1Rws>/Trpm6<tm1.1Rws> PMID:19692351
- Wt1 (WT1 transcription factor): Wt1<tm2Hst>/Wt1<+> PMID:16245160
- Zp1 (zona pellucida glycoprotein 1): Zp1<tm1Dean>/Zp1<tm1Dean> PMID:10433913

Phenotype: abnormal reproductive system physiology
any functional anomaly of the organs associated with producing offspring
Identifier: MP:0001919
Synonyms: reproductive system physiology anomalies
Parent terms: is a reproductive system phenotype
Child terms with annotated genes: abnormal fertility/fecundity (1925); reproductive system inflammation (19); abnormal male reproductive system physiology (1367); abnormal female reproductive system physiology (916); genital hemorrhage (16); abnormal fertilization (223); abnormal sex gland physiology (136); abnormal germ cell physiology (250); abnormal copulation physiology (17)
